microRNA set: NONMMUG042711
Species: Mus musculus
Database: miEAA, NPInter precursor

microRNAs (1):
mmu-mir-34a
